microRNA: gga-miR-7442-3p
Species: Gallus gallus
Database: miRDB v6.0
Method: targets predicted by MirTarget, scored from 50 to 100; a score above 80 is most likely real

Predicted targets, score 80 to 90 (116):
SGMS1, CYB5R2, ABHD18, TFAP2A, CDYL2, GABPA, NSUN7, SULT2B1, LRRC2, CAND1, PIK3R3, WDFY2, PLCL1, CLN8, PGBD5, LOC421419, NOX4, CCDC177, ANKRD28, HMGCLL1, SYK, ARHGAP20B, ELMOD2, DCAF13, EIF4G2,
PAPD7, UBTD2, UPF1, ATXN1L, VCP, GALM, SOGA1, ZMAT2, NCAM1, ZFPM2, TFPI2, UBE2H, TBPL1, CRKL, GAB2, SRPX2, ENTREP2, OSTC, PLAGL2, ANGPT2, LSM7, CIART, SYTL2L, DACH2, XRN2,
HDAC1, KDELC2, PLXNB2, DSG2, PPA2, GNAZ, KIF16B, BCKDHB, KRT75L2, FAM199X, ANAPC10, ZFAT, CADNL, TTC39C, ARL3, CDK6, SLCO5A1, CAMK2G, NUDT12, LOC416696, TBC1D23, FBXO32, MYO5A, FAM20B, NAALADL2,
SLC25A32, NAXD, KLHL15, IQSEC3, TAT, SKI, LONRF3, CPEB4, MAN2A1, PUDP, ATP6AP2, WDR62, ADAM17, CCDC9B, DAPP1, HDHD5, RGS9, TGIF2, ZNF367, L2HGDH, PLEKHD1, SUCLG1, MAML1, BICD2, AKT3,
OSBPL6, SLC35E1, METTL11B, KLHL32, KAT6A, GAN, MFN2, EML5, IGSF9B, CHMP4B, ALYREF, IL1RAPL2, PGM2L1, ZFHX3, PECAM1, AvBD7

Predicted targets, score 90 to 100 (49):
HLF, ALKBH5, UQCR11, KITLG, SUDS3, ZEB1, KPNA4, PTBP3, IPCEF1, IGDCC3, CFC1, TMEM165, MFSD6, UBXN10, CDK2AP1, INO80D, RNF180, STRN, PCDH7, SELENOK, PHC1, MTF1, CNGA3, DNTT, SLC43A2,
KCNT2, TRIM66, UHRF2, BLCAP, PIK3C2G, BEND6, WRAP73, ADAT1, YWHAH, DEPTOR, GALNT15, ONECUT2, TMEM184B, PPM1M, MLEC, VGLL3, XKR4, PELO, TNFAIP2, RAI2, PHF14, TRPC6, HTR5A, RAB8B

Transcript models since retired from RefSeq, score 80 or more (80):
XM_003642478 XM_004944286 XM_015275439 XM_015275832 XM_015275846 XM_015277319 XM_015277504 XM_015277691 XM_015277872 XM_015278135 XM_015278205 XM_015278493 XM_015278616 XM_015278639 XM_015278958 XM_015279443 XM_015279911 XM_015281305 XM_015281430 XM_015282279 XM_015282284 XM_015282285 XM_015283108 XM_015283773 XM_015283863
XM_015283984 XM_015284244 XM_015284901 XM_015285256 XM_015285273 XM_015287855 XM_015288304 XM_015288305 XM_015288306 XM_015288307 XM_015288308 XM_015288309 XM_015288310 XM_015288311 XM_015288313 XM_015288316 XM_015288317 XM_015288323 XM_015289356 XM_015289358 XM_015289832 XM_015290281 XM_015290688 XM_015290845 XM_015290847
XM_015290848 XM_015290852 XM_015290853 XM_015290912 XM_015290913 XM_015290914 XM_015292700 XM_015293210 XM_015293979 XM_015294452 XM_015296083 XM_015296316 XM_015296458 XM_015297292 XM_015297810 XM_015298033 XM_015298034 XM_015298035 XM_015298036 XM_015298037 XM_015298038 XM_015298040 XM_015298041 XM_015298043 XM_015298966
XM_418162 XM_420736 XM_422361 XM_423762 XM_426509
